# STAT5A (signal transducer and activator of transcription 5A) (part 4 of 4)

Organism: Homo sapiens
Source: TFLink, small- and large-scale evidence

Targets, continued:
SLC13A4, SLC13A5, SLC14A1, SLC14A2, SLC15A3, SLC15A4, SLC16A1, SLC16A10, SLC16A11, SLC16A12, SLC16A13, SLC16A14, SLC16A3, SLC16A5, SLC16A6, SLC16A7, SLC17A3, SLC17A4, SLC17A5, SLC17A6, SLC17A7, SLC17A9, SLC18A1, SLC18B1, SLC19A1,
SLC19A2, SLC19A3, SLC1A3, SLC1A4, SLC1A5, SLC1A6, SLC1A7, SLC20A1, SLC20A2, SLC22A1, SLC22A14, SLC22A15, SLC22A16, SLC22A3, SLC22A4, SLC22A5, SLC22A9, SLC23A1, SLC23A2, SLC24A1, SLC24A3, SLC24A4, SLC25A1, SLC25A10, SLC25A11,
SLC25A12, SLC25A13, SLC25A16, SLC25A17, SLC25A18, SLC25A19, SLC25A20, SLC25A21, SLC25A22, SLC25A23, SLC25A24, SLC25A25, SLC25A26, SLC25A27, SLC25A28, SLC25A29, SLC25A3, SLC25A32, SLC25A33, SLC25A35, SLC25A36, SLC25A37, SLC25A38, SLC25A39, SLC25A4,
SLC25A42, SLC25A44, SLC25A45, SLC25A46, SLC25A48, SLC25A5, SLC25A51, SLC25A53, SLC25A6, SLC26A11, SLC26A2, SLC26A3, SLC26A4, SLC26A6, SLC26A7, SLC26A8, SLC26A9, SLC27A1, SLC27A3, SLC27A4, SLC27A5, SLC27A6, SLC29A1, SLC29A3, SLC29A4,
SLC2A1, SLC2A10, SLC2A11, SLC2A13, SLC2A14, SLC2A3, SLC2A4, SLC2A4RG, SLC2A5, SLC2A8, SLC2A9, SLC30A1, SLC30A3, SLC30A4, SLC30A5, SLC30A6, SLC30A7, SLC30A9, SLC31A1, SLC33A1, SLC33A2, SLC34A1, SLC35A1, SLC35A2, SLC35A3,
SLC35A4, SLC35A5, SLC35B1, SLC35B2, SLC35B3, SLC35C1, SLC35D1, SLC35D4, SLC35E1, SLC35E2A, SLC35E2B, SLC35E3, SLC35E4, SLC35F2, SLC35F3, SLC35F4, SLC35F5, SLC35F6, SLC35G2, SLC35G6, SLC35H1, SLC36A1, SLC36A3, SLC36A4, SLC37A1,
SLC37A2, SLC37A3, SLC38A1, SLC38A10, SLC38A11, SLC38A12, SLC38A2, SLC38A4, SLC38A6, SLC38A7, SLC38A8, SLC39A1, SLC39A10, SLC39A11, SLC39A13, SLC39A14, SLC39A3, SLC39A6, SLC39A7, SLC39A8, SLC39A9, SLC3A2, SLC40A1, SLC41A1, SLC41A2,
SLC41A3, SLC43A2, SLC43A3, SLC44A1, SLC44A2, SLC44A3, SLC45A1, SLC45A2, SLC45A3, SLC45A4, SLC46A1, SLC46A3, SLC47A1, SLC48A1, SLC49A3, SLC49A4, SLC4A1, SLC4A10, SLC4A11, SLC4A1AP, SLC4A2, SLC4A4, SLC4A5, SLC4A7, SLC4A8,
SLC50A1, SLC51A, SLC52A2, SLC5A1, SLC5A10, SLC5A11, SLC5A2, SLC5A5, SLC5A6, SLC60A1, SLC60A2, SLC61A1, SLC66A2, SLC66A3, SLC67A1, SLC67A2, SLC68A1, SLC6A13, SLC6A20, SLC6A5, SLC6A6, SLC6A8, SLC6A9, SLC71A1, SLC71A2,
SLC75A1, SLC7A1, SLC7A10, SLC7A11, SLC7A13, SLC7A5, SLC7A6, SLC7A6OS, SLC7A7, SLC7A9, SLC8A1, SLC8A2, SLC8B1, SLC9A1, SLC9A3, SLC9A5, SLC9A8, SLC9B1, SLC9B2, SLC9C2, SLC9D1, SLCO1A2, SLCO4A1, SLCO4C1, SLF1,
SLF2, SLFN11, SLFN12, SLFN12L, SLFN13, SLFN5, SLFNL1, SLIRP, SLIRP-OT1, SLIT1, SLIT2, SLIT3, SLMAP, SLPI, SLTM, SLU7, SLX4, SLX4IP, SLX9, SMAD1, SMAD2, SMAD3, SMAD4, SMAD5, SMAD6,
SMAD7, SMAGP, SMAP1, SMAP2, SMARCA2, SMARCA4, SMARCA5, SMARCAD1, SMARCAL1, SMARCB1, SMARCC1, SMARCC2, SMARCD1, SMARCD2, SMARCD3, SMARCE1, SMC1A, SMC1B, SMC2, SMC3, SMC4, SMC6, SMCHD1, SMCO1, SMCO4,
SMCR8, SMDT1, SMG1, SMG5, SMG6, SMG7, SMG8, SMG9, SMIM1, SMIM12, SMIM13, SMIM14, SMIM15, SMIM19, SMIM20, SMIM23, SMIM24, SMIM26, SMIM29, SMIM30, SMIM33, SMIM35, SMIM5, SMIM7, SMIM8,
SMKR1, SMO, SMOC1, SMOX, SMPD1, SMPD2, SMPD3, SMPD4, SMPDL3A, SMR3A, SMTN, SMTNL2, SMUG1, SMURF2, SMYD1, SMYD2, SMYD3, SMYD5, SNAI1, SNAI2, SNAI3, SNAP23, SNAP29, SNAP47, SNAPC2,
SNAPC3, SNAPC4, SNAPC5, SNAPIN, SNCA, SNCAIP, SNCG, SND1, SNF8, SNIP1, SNN, SNPH, SNRK, SNRNP200, SNRNP25, SNRNP27, SNRNP35, SNRNP40, SNRNP70, SNRPA, SNRPA1, SNRPB, SNRPB2, SNRPC, SNRPD1,
SNRPD2, SNRPD3, SNRPE, SNRPF, SNRPG, SNTB1, SNTB2, SNTG1, SNTG2, SNU13, SNUPN, SNX1, SNX10, SNX11, SNX12, SNX13, SNX14, SNX15, SNX16, SNX17, SNX18, SNX19, SNX2, SNX20, SNX21,
SNX24, SNX25, SNX27, SNX29, SNX3, SNX33, SNX4, SNX5, SNX6, SNX8, SOAT1, SOBP, SOCS1, SOCS2, SOCS3, SOCS4, SOCS7, SOD1, SOD2, SON, SORBS1, SORBS2, SORBS3, SORCS1, SORCS2,
SORCS3, SORD, SORL1, SORT1, SOS1, SOS2, SOWAHC, SOWAHD, SOX10, SOX14, SOX6, SOX7, SP1, SP100, SP110, SP140, SP140L, SP2, SP3, SP4, SP6, SP7, SP8, SP9, SPA17,
SPACA4, SPACA6, SPACA9, SPAG1, SPAG16, SPAG17, SPAG4, SPAG5, SPAG7, SPAG8, SPAG9, SPAM1, SPART, SPAST, SPATA1, SPATA12, SPATA13, SPATA17, SPATA2, SPATA20, SPATA21, SPATA24, SPATA2L, SPATA31G1, SPATA31H1,
SPATA32, SPATA4, SPATA6, SPATA7, SPATC1, SPATC1L, SPATS1, SPATS2, SPATS2L, SPC24, SPC25, SPCS1, SPCS2, SPCS3, SPDEF, SPDL1, SPDYA, SPDYC, SPECC1, SPECC1L, SPEF2, SPEG, SPEN, SPG11, SPG21,
SPG7, SPHK1, SPHK2, SPI1, SPICE1, SPIDR, SPIN1, SPIN2B, SPIN3, SPIN4, SPINDOC, SPINK1, SPINK4, SPINT1, SPINT2, SPINT3, SPIRE1, SPIRE2, SPMAP2, SPMIP6, SPMIP8, SPN, SPNS1, SPNS2, SPNS3,
SPOCD1, SPOCK2, SPOCK3, SPON2, SPOP, SPOPL, SPPL2A, SPPL2B, SPPL3, SPRED1, SPRED2, SPRED3, SPRING, SPRR2A, SPRR2D, SPRTN, SPRY1, SPRY4, SPRYD3, SPRYD4, SPRYD7, SPSB1, SPSB2, SPSB4, SPTA1,
SPTAN1, SPTB, SPTBN1, SPTBN2, SPTBN4, SPTBN5, SPTLC1, SPTLC2, SPTLC3, SPTSSA, SPTSSB, SPTY2D1, SQLE, SQOR, SQSTM1, SRBD1, SRC, SRCAP, SRCIN1, SRD5A1, SRD5A3, SREBF1, SREBF2, SREK1, SREK1IP1,
SRF, SRFBP1, SRGAP1, SRGAP2, SRGAP3, SRGN, SRI, SRL, SRM, SRP14, SRP19, SRP54, SRP68, SRP72, SRP9, SRPK1, SRPK2, SRPK3, SRPRA, SRPRB, SRPX2, SRR, SRRD, SRRM1, SRRM2,
SRRM3, SRRM4, SRRM5, SRRT, SRSF1, SRSF10, SRSF11, SRSF2, SRSF3, SRSF4, SRSF5, SRSF6, SRSF7, SRSF8, SRSF9, SRXN1, SS18, SS18L1, SS18L2, SSB, SSBP1, SSBP2, SSBP3, SSBP4, SSC4D,
SSH1, SSH2, SSH3, SSMEM1, SSNA1, SSPN, SSR1, SSR2, SSR3, SSR4, SSRP1, SSU72, SSUH2, SSX2IP, ST13, ST14, ST18, ST20, ST3GAL1, ST3GAL2, ST3GAL3, ST3GAL4, ST3GAL5, ST3GAL6, ST6GAL1,
ST6GALNAC1, ST6GALNAC2, ST6GALNAC5, ST6GALNAC6, ST7, ST7L, ST8SIA2, ST8SIA4, STAB1, STAB2, STAC3, STAG1, STAG2, STAG3, STAM, STAM2, STAMBP, STAMBPL1, STAP1, STAP2, STARD13, STARD3, STARD3NL, STARD4, STARD6,
STARD7, STARD9, STAT1, STAT2, STAT3, STAT5A, STAT5B, STAT6, STATH, STAU1, STAU2, STC2, STEAP1, STEAP3, STEAP4, STEEP1, STIM1, STIM2, STIMATE, STIMATE-MUSTN1, STING1, STIP1, STK10, STK11, STK11IP,
STK16, STK17B, STK24, STK25, STK26, STK3, STK31, STK32B, STK32C, STK33, STK35, STK36, STK38, STK38L, STK4, STK40, STKLD1, STMN1, STMN3, STMP1, STN1, STOM, STOML1, STOML2, STON1,
STON2, STOX1, STOX2, STPG1, STPG2, STPG4, STRA6, STRADA, STRADB, STRBP, STRIP1, STRIP2, STRN3, STRN4, STT3A, STT3B, STUB1, STX10, STX11, STX12, STX16, STX16-NPEPL1, STX17, STX18, STX1A,
STX1B, STX2, STX3, STX4, STX5, STX6, STX8, STXBP1, STXBP2, STXBP3, STXBP4, STXBP5, STXBP5L, STXBP6, STYK1, STYX, STYXL1, STYXL2, SUB1, SUCLA2, SUCLG1, SUCLG2, SUCO, SUDS3, SUFU,
SUGCT, SUGP1, SUGP2, SUGT1, SULF2, SULT1A1, SULT1A2, SULT1B1, SULT6B1, SUMF1, SUMF2, SUMO1, SUMO2, SUMO3, SUN1, SUN2, SUN3, SUOX, SUPT16H, SUPT20H, SUPT3H, SUPT4H1, SUPT5H, SUPT6H, SUPT7L,
SUPV3L1, SURF1, SURF2, SURF4, SURF6, SUSD1, SUSD3, SUSD4, SUSD6, SUV39H1, SUZ12, SVBP, SVEP1, SVIL, SVIP, SVOPL, SWAP70, SWI5, SWT1, SYAP1, SYBU, SYCE2, SYCN, SYCP1, SYCP2L,
SYDE1, SYDE2, SYF2, SYK, SYMPK, SYN1, SYN2, SYNCRIP, SYNE1, SYNE2, SYNGAP1, SYNGR2, SYNGR3, SYNGR4, SYNJ1, SYNJ2, SYNPO, SYNPO2, SYNPO2L, SYNRG, SYPL2, SYS1, SYS1-DBNDD2, SYT1, SYT11,
SYT12, SYT16, SYT17, SYT3, SYT4, SYT5, SYT7, SYT8, SYT9, SYTL1, SYTL3, SYVN1, SZRD1, SZT2, TAAR6, TAB1, TAB2, TAB3, TAC4, TACC1, TACC3, TACO1, TACR1, TACR2, TACSTD2,
TADA1, TADA2B, TADA3, TAF1, TAF10, TAF11, TAF11L12, TAF12, TAF13, TAF15, TAF1B, TAF1C, TAF1D, TAF2, TAF4, TAF4B, TAF5, TAF5L, TAF6, TAF6L, TAF7, TAF8, TAF9, TAF9B, TAFA1,
TAFA2, TAFAZZIN, TAGAP, TAGLN2, TAL1, TAMM41, TANC1, TANGO2, TANK, TAOK1, TAOK2, TAOK3, TAP1, TAP2, TAPBPL, TAPT1, TARBP1, TARBP2, TARDBP, TARS1, TARS2, TARS3, TAS1R1, TAS1R3, TAS2R3,
TAS2R30, TAS2R43, TAS2R7, TASL, TASOR, TASOR2, TASP1, TATDN1, TATDN2, TATDN3, TAX1BP1, TBATA, TBC1D1, TBC1D10A, TBC1D10B, TBC1D10C, TBC1D12, TBC1D13, TBC1D14, TBC1D15, TBC1D16, TBC1D17, TBC1D19, TBC1D2, TBC1D20,
TBC1D22A, TBC1D22B, TBC1D23, TBC1D24, TBC1D25, TBC1D26, TBC1D29P, TBC1D2B, TBC1D30, TBC1D31, TBC1D32, TBC1D4, TBC1D5, TBC1D7, TBC1D8, TBC1D8B, TBC1D9, TBC1D9B, TBCA, TBCB, TBCC, TBCCD1, TBCD, TBCE, TBCK,
TBK1, TBKBP1, TBL1X, TBL1XR1, TBL2, TBL3, TBP, TBPL1, TBPL2, TBX1, TBX10, TBX18, TBX22, TBX3, TBX4, TBX6, TBXA2R, TBXAS1, TC2N, TCAF1, TCAIM, TCEA1, TCEA2, TCEANC, TCEANC2,
TCERG1, TCF12, TCF24, TCF25, TCF3, TCF4, TCF7, TCF7L2, TCFL5, TCHP, TCIRG1, TCN1, TCOF1, TCP1, TCP11, TCP11L1, TCP11L2, TCTA, TCTN1, TCTN2, TCTN3, TDH, TDO2, TDP1, TDP2,
TDRD12, TDRD3, TDRD7, TDRD9, TDRKH, TEAD1, TEAD3, TEC, TECPR1, TECPR2, TECR, TECTA, TEDC1, TEDC2, TEF, TEFM, TEKT1, TEKT2, TEKT3, TEKTIP1, TELO2, TEN1, TENM1, TENM2, TENM4,
TENT2, TENT4A, TENT4B, TENT5A, TENT5B, TERB2, TERF1, TERF2, TERF2IP, TES, TESC, TESK1, TESK2, TESMIN, TESPA1, TET1, TET2, TET3, TEX10, TEX101, TEX14, TEX15, TEX2, TEX261, TEX30,
TEX35, TEX38, TEX48, TEX51, TEX52, TEX9, TF, TFAM, TFAP2A, TFAP4, TFB1M, TFB2M, TFCP2, TFDP1, TFDP2, TFE3, TFEB, TFF2, TFG, TFIP11, TFPT, TFR2, TFRC, TG, TGDS,
TGFA, TGFB1, TGFB1I1, TGFB2, TGFB3, TGFBI, TGFBR1, TGFBR2, TGFBR3, TGFBR3L, TGFBRAP1, TGIF1, TGIF2, TGIF2-RAB5IF, TGM1, TGM2, TGM5, TGM7, TGOLN2, TGS1, TH, THADA, THAP1, THAP10, THAP11,
THAP12, THAP2, THAP3, THAP4, THAP5, THAP6, THAP7, THAP8, THAP9, THBS1, THBS2, THBS3, THBS4, THEM4, THEM6, THEMIS, THEMIS2, THG1L, THNSL1, THNSL2, THOC1, THOC2, THOC3, THOC5, THOC6,
THOC7, THOP1, THPO, THRA, THRAP3, THSD4, THTPA, THUMPD1, THUMPD2, THUMPD3, THYN1, TIA1, TIAL1, TIAM1, TICAM2, TICRR, TIE1, TIFAB, TIGAR, TIGD1, TIGD2, TIGD3, TIGD4, TIGD5, TIGD6,
TIGD7, TIMCC, TIMD4, TIMM10, TIMM10B, TIMM13, TIMM17A, TIMM17B, TIMM21, TIMM22, TIMM23, TIMM23B, TIMM29, TIMM44, TIMM50, TIMM8B, TIMM9, TIMMDC1, TIMP1, TIMP2, TIMP3, TINAG, TINAGL1, TINCR, TINF2,
TIPARP, TIPE1, TIPE2, TIPIN, TIPRL, TIRAP, TJAP1, TJP1, TJP2, TJP3, TK1, TK2, TKFC, TKT, TKTL1, TLCD1, TLCD3A, TLCD3B, TLCD4, TLCD4-RWDD3, TLCD5, TLE1, TLE2, TLE3, TLE4,
TLE5, TLE6, TLK1, TLK2, TLL2, TLN1, TLN2, TLNRD1, TLR1, TLR4, TLR5, TLR6, TLR9, TLX3, TM2D1, TM2D2, TM2D3, TM4SF1, TM4SF18, TM4SF19, TM6SF2, TM7SF2, TM7SF3, TM9SF1, TM9SF2,
TM9SF3, TM9SF4, TMA16, TMA7, TMBIM1, TMBIM4, TMBIM6, TMC1, TMC2, TMC4, TMC6, TMC7, TMC8, TMCC1, TMCC2, TMCC3, TMCO1, TMCO4, TMCO5A, TMCO6, TMED1, TMED10, TMED2, TMED4, TMED5,
TMED7, TMED8, TMED9, TMEFF1, TMEM100, TMEM101, TMEM102, TMEM106A, TMEM106B, TMEM107, TMEM108, TMEM11, TMEM116, TMEM117, TMEM120A, TMEM120B, TMEM121, TMEM123, TMEM125, TMEM126A, TMEM126B, TMEM127, TMEM128, TMEM129, TMEM130,
TMEM131, TMEM131L, TMEM132A, TMEM132B, TMEM132D, TMEM134, TMEM135, TMEM138, TMEM139, TMEM140, TMEM143, TMEM147, TMEM14A, TMEM14B, TMEM14C, TMEM150A, TMEM150B, TMEM154, TMEM156, TMEM160, TMEM161A, TMEM161B, TMEM164, TMEM165, TMEM167A,
TMEM167B, TMEM168, TMEM169, TMEM170A, TMEM170B, TMEM175, TMEM176A, TMEM177, TMEM179, TMEM179B, TMEM18, TMEM182, TMEM183A, TMEM184A, TMEM184B, TMEM184C, TMEM185A, TMEM185B, TMEM186, TMEM187, TMEM190, TMEM192, TMEM198, TMEM200A, TMEM201,
TMEM203, TMEM204, TMEM205, TMEM208, TMEM209, TMEM214, TMEM215, TMEM216, TMEM217, TMEM218, TMEM219, TMEM221, TMEM222, TMEM223, TMEM229B, TMEM230, TMEM231, TMEM232, TMEM233, TMEM234, TMEM237, TMEM238L, TMEM239, TMEM240, TMEM242,
TMEM243, TMEM245, TMEM248, TMEM250, TMEM252, TMEM254, TMEM255B, TMEM256, TMEM256-PLSCR3, TMEM258, TMEM259, TMEM260, TMEM263, TMEM266, TMEM267, TMEM268, TMEM269, TMEM273, TMEM278, TMEM31, TMEM33, TMEM35B, TMEM37, TMEM38A, TMEM38B,
TMEM39A, TMEM39B, TMEM40, TMEM41A, TMEM41B, TMEM43, TMEM44, TMEM50A, TMEM50B, TMEM51, TMEM52, TMEM52B, TMEM53, TMEM59, TMEM59L, TMEM60, TMEM62, TMEM63A, TMEM63B, TMEM64, TMEM65, TMEM67, TMEM68, TMEM69, TMEM70,
TMEM71, TMEM72, TMEM79, TMEM82, TMEM86A, TMEM87A, TMEM87B, TMEM8B, TMEM9, TMEM91, TMEM94, TMEM97, TMEM9B, TMF1, TMIE, TMIGD2, TMOD1, TMOD2, TMPO, TMPPE, TMPRSS11F, TMPRSS13, TMPRSS15, TMPRSS3, TMPRSS4,
TMPRSS6, TMPRSS7, TMPRSS9, TMSB10, TMSB4X, TMT1A, TMT1B, TMTC1, TMTC2, TMTC3, TMTC4, TMUB1, TMUB2, TMX1, TMX2, TMX3, TMX4, TNC, TNF, TNFAIP1, TNFAIP2, TNFAIP3, TNFAIP6, TNFAIP8, TNFRSF10A,
TNFRSF10B, TNFRSF10C, TNFRSF10D, TNFRSF11A, TNFRSF11B, TNFRSF12A, TNFRSF13B, TNFRSF13C, TNFRSF14, TNFRSF17, TNFRSF18, TNFRSF19, TNFRSF1A, TNFRSF21, TNFRSF25, TNFRSF4, TNFRSF6B, TNFRSF8, TNFRSF9, TNFSF10, TNFSF11, TNFSF12, TNFSF13, TNFSF13B, TNFSF14,
TNFSF4, TNFSF8, TNFSF9, TNIK, TNIP1, TNIP2, TNK1, TNK2, TNKS, TNNI2, TNNI3, TNNI3K, TNNT1, TNNT3, TNPO1, TNPO2, TNPO3, TNRC18, TNRC6A, TNRC6B, TNRC6C, TNS1, TNS2, TNS4, TNXB,
TOB1, TOB2, TOE1, TOGARAM1, TOGARAM2, TOLLIP, TOM1, TOM1L2, TOMM20, TOMM20L, TOMM22, TOMM34, TOMM40, TOMM40L, TOMM5, TOMM6, TOMM7, TOMM70, TONSL, TOP1, TOP1MT, TOP2A, TOP2B, TOP3A, TOP3B,
TOP6BL, TOPAZ1, TOPBP1, TOPORS, TOR1A, TOR1AIP1, TOR2A, TOR3A, TOR4A, TOX2, TOX4, TP53, TP53AIP1, TP53BP1, TP53BP2, TP53I13, TP53I3, TP53INP1, TP53INP2, TP53RK, TP63, TPCN1, TPD52, TPD52L1, TPD52L2,
TPGS1, TPGS2, TPH2, TPI1, TPK1, TPM1, TPM2, TPM3, TPM4, TPMT, TPP1, TPP2, TPPP3, TPR, TPRA1, TPRG1, TPRKB, TPRN, TPSG1, TPST1, TPST2, TPT1, TPX2, TRA2A, TRA2B,
TRABD, TRABD2A, TRABD2B, TRADD, TRAF1, TRAF2, TRAF3, TRAF3IP3, TRAF4, TRAF5, TRAF6, TRAF7, TRAFD1, TRAIP, TRAJ1, TRAJ10, TRAJ11, TRAJ12, TRAJ2, TRAJ22, TRAJ23, TRAJ27, TRAJ28, TRAJ29, TRAJ31,
TRAJ32, TRAJ33, TRAJ34, TRAJ35, TRAJ37, TRAJ45, TRAJ46, TRAJ47, TRAJ48, TRAJ52, TRAJ53, TRAJ6, TRAJ7, TRAJ9, TRAK1, TRAK2, TRAM1, TRAM2, TRANK1, TRAP1, TRAPPC1, TRAPPC10, TRAPPC11, TRAPPC12, TRAPPC13,
TRAPPC14, TRAPPC2, TRAPPC2B, TRAPPC2L, TRAPPC3, TRAPPC4, TRAPPC5, TRAPPC6A, TRAPPC6B, TRAPPC8, TRAPPC9, TRARG1, TRAV17, TRAV27, TRAV29DV5, TRAV34, TRAV41, TRAV8-3, TRBJ2-1, TRBJ2-2, TRBJ2-2P, TRBJ2-3, TRBJ2-4, TRBJ2-5, TRBJ2-6,
TRBJ2-7, TRBV10-3, TRBV12-5, TRBV27, TRBV3-1, TRBV6-4, TRBV6-5, TRBV7-3, TRBV7-4, TRDJ4, TRDMT1, TRDV2, TREM1, TREML1, TREML2, TREML4, TRERF1, TREX1, TREX2, TRGJ1, TRGJP, TRGJP1, TRGJP2, TRGV1, TRGV2,
TRHR, TRIAP1, TRIB1, TRIB2, TRIB3, TRIM13, TRIM14, TRIM15, TRIM17, TRIM2, TRIM21, TRIM22, TRIM23, TRIM24, TRIM25, TRIM26, TRIM27, TRIM28, TRIM29, TRIM31, TRIM32, TRIM33, TRIM34, TRIM35, TRIM36,
TRIM37, TRIM38, TRIM39, TRIM4, TRIM41, TRIM44, TRIM46, TRIM47, TRIM5, TRIM52, TRIM54, TRIM55, TRIM56, TRIM58, TRIM59, TRIM6, TRIM6-TRIM34, TRIM62, TRIM63, TRIM65, TRIM66, TRIM67, TRIM68, TRIM69, TRIM7,
TRIM75, TRIM8, TRIM9, TRIML2, TRIO, TRIOBP, TRIP10, TRIP11, TRIP12, TRIP13, TRIP4, TRIP6, TRIQK, TRIR, TRIT1, TRMO, TRMT1, TRMT10A, TRMT10B, TRMT10C, TRMT11, TRMT112, TRMT13, TRMT1L, TRMT2A,
TRMT44, TRMT5, TRMT6, TRMT61A, TRMT61B, TRMU, TRNP1, TRNT1, TRO, TROAP, TRPA1, TRPC4AP, TRPC6, TRPM1, TRPM2, TRPM3, TRPM4, TRPM6, TRPM7, TRPM8, TRPS1, TRPT1, TRPV1, TRPV2, TRPV3,
TRPV5, TRUB1, TRUB2, TSACC, TSC1, TSC2, TSC22D1, TSC22D2, TSC22D3, TSC22D4, TSEN15, TSEN2, TSEN34, TSEN54, TSFM, TSG101, TSGA10, TSHR, TSHZ1, TSHZ2, TSKU, TSLIG1, TSLIG2, TSLIG3B, TSLIG3C,
TSN, TSNARE1, TSNAX, TSNAX-DISC1, TSNAXIP1, TSPAN10, TSPAN12, TSPAN14, TSPAN16, TSPAN17, TSPAN2, TSPAN3, TSPAN31, TSPAN32, TSPAN33, TSPAN4, TSPAN5, TSPO, TSPOAP1, TSPYL1, TSPYL2, TSR1, TSR2, TSR3, TSSC4,
TSSK2, TSSK3, TSSK6, TST, TSTD1, TSTD2, TSTD3P, TTBK1, TTBK2, TTC12, TTC13, TTC14, TTC16, TTC17, TTC19, TTC21A, TTC21B, TTC22, TTC23, TTC23L, TTC24, TTC27, TTC29, TTC3, TTC31,
TTC32, TTC33, TTC38, TTC39A, TTC39B, TTC39C, TTC4, TTC5, TTC6, TTC7A, TTC7B, TTC8, TTC9, TTC9C, TTF1, TTF2, TTI1, TTI2, TTK, TTL, TTLL11, TTLL3, TTLL4, TTLL5, TTLL6,
TTLL7, TTLL9, TTN, TTPA, TTPAL, TTYH1, TTYH2, TUBA1A, TUBA1B, TUBA1C, TUBA4A, TUBA4B, TUBA8, TUBB, TUBB2A, TUBB3, TUBB4A, TUBB4B, TUBB6, TUBD1, TUBE1, TUBG1, TUBGCP2, TUBGCP3, TUBGCP5,
TUBGCP6, TUFM, TUFT1, TULP1, TULP2, TULP3, TULP4, TUSC2, TUSC3, TUT1, TUT4, TVP23A, TVP23B, TVP23C, TWF1, TWF2, TXK, TXLNA, TXLNB, TXN, TXN2, TXNDC11, TXNDC15, TXNDC16, TXNDC17,
TXNDC2, TXNDC5, TXNDC9, TXNIP, TXNL1, TXNL4A, TXNL4B, TXNRD1, TXNRD2, TYK2, TYMP, TYMS, TYROBP, TYSND1, TYW1, TYW1B, TYW2, TYW3, TYW5, TZMP1, U2AF1L4, U2AF2, U2SURP, UACA, UAP1,
UAP1L1, UBA1, UBA2, UBA3, UBA5, UBA52, UBA6, UBA7, UBAC1, UBAC2, UBALD1, UBALD2, UBAP1, UBAP2, UBAP2L, UBASH3A, UBASH3B, UBB, UBC, UBE2A, UBE2B, UBE2D1, UBE2D2, UBE2D3, UBE2E1,
UBE2E3, UBE2F, UBE2F-SCLY, UBE2G1, UBE2G2, UBE2H, UBE2I, UBE2J1, UBE2J2, UBE2K, UBE2L3, UBE2L5, UBE2L6, UBE2M, UBE2N, UBE2O, UBE2Q1, UBE2Q2, UBE2QL1, UBE2R2, UBE2S, UBE2T, UBE2V1, UBE2V2, UBE2W,
UBE2Z, UBE3A, UBE3B, UBE3C, UBE3D, UBE4A, UBE4B, UBFD1, UBIAD1, UBL3, UBL4A, UBL5, UBL7, UBN1, UBN2, UBOX5, UBP1, UBQLN1, UBQLN3, UBQLN4, UBR1, UBR2, UBR3, UBR4, UBR5,
UBR7, UBTD1, UBTD2, UBTF, UBXN1, UBXN10, UBXN11, UBXN2A, UBXN4, UBXN6, UBXN7, UBXN8, UCHL3, UCHL5, UCK1, UCK2, UCKL1, UCMA, UCN2, UCP1, UCP2, UCP3, UEVLD, UFC1, UFD1,
UFL1, UFM1, UFSP1, UGCG, UGDH, UGGT1, UGGT2, UGP2, UGT1A5, UHMK1, UHRF1, UHRF2, UIMC1, ULBP1, ULBP2, ULK1, ULK2, ULK3, ULK4, UMAD1, UMPS, UNC119, UNC119B, UNC13A, UNC13B,
UNC13D, UNC45A, UNC45B, UNC50, UNC5A, UNC5B, UNC5C, UNC79, UNC80, UNC93B1, UNK, UNKL, UPF1, UPF2, UPF3A, UPK2, UPK3B, UPK3BL1, UPP1, UPP2, UQCC2, UQCC3, UQCC4, UQCC6, UQCR10,
UQCR11, UQCRC1, UQCRC2, UQCRFS1, UQCRH, UQCRQ, URB1, URB2, URI1, URM1, UROC1, UROD, UROS, USB1, USE1, USF1, USF2, USF3, USH1G, USHBP1, USO1, USP1, USP10, USP11, USP12,
USP13, USP14, USP15, USP16, USP19, USP2, USP20, USP21, USP22, USP24, USP25, USP28, USP3, USP30, USP31, USP32, USP33, USP34, USP35, USP36, USP37, USP38, USP39, USP4, USP40,
USP42, USP43, USP45, USP46, USP47, USP48, USP49, USP51, USP53, USP54, USP6, USP6NL, USP7, USP8, USP9X, USPL1, UST, UTP11, UTP15, UTP18, UTP20, UTP23, UTP25, UTP3, UTP4,
UTP6, UTRN, UTS2B, UTS2R, UVRAG, UVSSA, UXS1, UXT, VAC14, VAMP1, VAMP2, VAMP3, VAMP4, VAMP5, VAMP7, VAMP8, VANGL1, VANGL2, VAPA, VAPB, VARS1, VARS2, VASH1, VASH2, VASN,
VASP, VAT1, VAV1, VAV2, VAV3, VAX1, VAX2, VBP1, VCAM1, VCAN, VCF1, VCF2, VCL, VCP, VCPIP1, VCPKMT, VDAC1, VDAC2, VDAC3, VDR, VEGFA, VENTX, VEPH1, VEZF1, VEZT,
VGF, VGLL2, VGLL3, VGLL4, VHL, VIL1, VILL, VIM, VIPAS39, VIPR1, VIPR2, VIRMA, VKORC1, VLDLR, VMA12, VMA22, VMAC, VMP1, VNN1, VOPP1, VPS11, VPS13B, VPS13C, VPS13D, VPS16,
VPS18, VPS25, VPS26A, VPS26B, VPS26C, VPS28, VPS29, VPS33A, VPS33B, VPS35, VPS35L, VPS36, VPS37A, VPS37B, VPS37C, VPS37D, VPS39, VPS41, VPS45, VPS4A, VPS4B, VPS50, VPS51, VPS52, VPS53,
VPS54, VPS72, VPS8, VPS9D1, VRK1, VRK2, VRK3, VRTN, VSIG10, VSIG2, VSIR, VSNL1, VSTM1, VSX2, VTA1, VTCN1, VTI1A, VTI1B, VTN, VWA1, VWA2, VWA3A, VWA3B, VWA5A, VWA5B1,
VWA5B2, VWA7, VWA8, VWCE, VWDE, VXN, WAC, WAPL, WARS1, WARS2, WAS, WASF2, WASHC2A, WASHC2C, WASHC3, WASHC5, WASL, WBP1, WBP11, WBP1L, WBP2, WBP2NL, WDCP, WDFY1, WDFY2,
WDFY3, WDHD1, WDPCP, WDR1, WDR11, WDR12, WDR13, WDR17, WDR18, WDR19, WDR24, WDR25, WDR26, WDR27, WDR3, WDR31, WDR35, WDR36, WDR37, WDR38, WDR4, WDR41, WDR43, WDR44, WDR45,
WDR45B, WDR46, WDR47, WDR48, WDR49, WDR5, WDR53, WDR54, WDR55, WDR59, WDR6, WDR62, WDR7, WDR70, WDR73, WDR74, WDR75, WDR77, WDR81, WDR82, WDR83, WDR83OS, WDR87, WDR89, WDR90,
WDR91, WDR93, WDSUB1, WDTC1, WEE1, WFDC10B, WFDC11, WFDC3, WFDC5, WFIKKN1, WHR1, WHRN, WIPF1, WIPF2, WIPI1, WIZ, WNK1, WNK2, WNK4, WNT1, WNT10A, WNT10B, WNT11, WNT2B, WNT5B,
WNT9B, WRAP53, WRAP73, WRNIP1, WSB1, WSCD1, WT1, WTAP, WWC1, WWC2, WWOX, WWP1, WWP2, WWTR1, XAB2, XAGE5, XBP1, XDH, XKR6, XKR9, XPA, XPC, XPNPEP1, XPNPEP2, XPNPEP3,
XPO1, XPO4, XPO5, XPO6, XPO7, XPOT, XPR1, XRCC1, XRCC3, XRCC4, XRCC5, XRCC6, XRN1, XRN2, XRRA1, XTBD1, XXYLT1, XYLB, XYLT1, XYLT2, YAF2, YAP1, YARS1, YARS2, YBEY,
YBX1, YBX3, YDJC, YEATS4, YES1, YIF1A, YIF1B, YIPF1, YIPF2, YIPF3, YIPF4, YIPF7, YJU2, YJU2B, YKT6, YLPM1, YME1L1, YOD1, YPEL1, YPEL2, YPEL3, YPEL4, YRDC, YTHDC1, YTHDC2,
YTHDF1, YTHDF2, YTHDF3, YWHAB, YWHAE, YWHAG, YWHAH, YWHAQ, YWHAZ, YY1, YY1AP1, ZACN, ZAR1L, ZBBX, ZBED1, ZBED11, ZBED2, ZBED3, ZBED4, ZBED5, ZBED6, ZBED8L, ZBP1, ZBTB1, ZBTB10,
ZBTB12, ZBTB14, ZBTB16, ZBTB17, ZBTB20, ZBTB22, ZBTB25, ZBTB26, ZBTB3, ZBTB32, ZBTB34, ZBTB35, ZBTB37, ZBTB38, ZBTB4, ZBTB40, ZBTB41, ZBTB42, ZBTB43, ZBTB44, ZBTB45, ZBTB48, ZBTB49, ZBTB5, ZBTB6,
ZBTB7A, ZBTB7B, ZBTB7C, ZC2HC1A, ZC2HC1B, ZC2HC1C, ZC3H10, ZC3H11A, ZC3H12A, ZC3H12C, ZC3H14, ZC3H15, ZC3H18, ZC3H3, ZC3H4, ZC3H6, ZC3H7A, ZC3H7B, ZC3H8, ZC3HAV1, ZC3HC1, ZC4H2, ZCCHC17, ZCCHC18, ZCCHC2,
ZCCHC24, ZCCHC4, ZCCHC7, ZCCHC8, ZCCHC9, ZCRB1, ZCWPW1, ZCWPW2, ZDHHC12, ZDHHC13, ZDHHC14, ZDHHC16, ZDHHC17, ZDHHC18, ZDHHC19, ZDHHC2, ZDHHC20, ZDHHC22, ZDHHC23, ZDHHC24, ZDHHC3, ZDHHC4, ZDHHC5, ZDHHC6, ZDHHC7,
ZDHHC8, ZDHHC9, ZEB1, ZEB2, ZER1, ZFAND2A, ZFAND2B, ZFAND3, ZFAND4, ZFAND5, ZFAT, ZFC3H1, ZFHX2, ZFHX3, ZFHX4, ZFP1, ZFP14, ZFP28, ZFP30, ZFP36, ZFP36L1, ZFP36L2, ZFP37, ZFP41, ZFP42,
ZFP57, ZFP62, ZFP64, ZFP69, ZFP69B, ZFP82, ZFP90, ZFP91, ZFP91-CNTF, ZFPL1, ZFPM2, ZFR, ZFTRAF1, ZFY, ZFYVE1, ZFYVE19, ZFYVE21, ZFYVE26, ZFYVE27, ZFYVE28, ZFYVE9, ZGPAT, ZGRF1, ZHX1, ZHX1-C8orf76,
ZHX2, ZHX3, ZIC1, ZIC2, ZIC4, ZIM2, ZKSCAN1, ZKSCAN2, ZKSCAN3, ZKSCAN4, ZKSCAN5, ZKSCAN7, ZKSCAN8, ZMAT2, ZMAT4, ZMAT5, ZMIZ1, ZMIZ2, ZMPSTE24, ZMYM1, ZMYM2, ZMYM3, ZMYM5, ZMYM6, ZMYND10,
ZMYND11, ZMYND19, ZMYND8, ZNF10, ZNF100, ZNF101, ZNF106, ZNF112, ZNF114, ZNF12, ZNF121, ZNF132, ZNF133, ZNF136, ZNF138, ZNF140, ZNF141, ZNF142, ZNF143, ZNF146, ZNF148, ZNF155, ZNF16, ZNF160, ZNF165,
ZNF169, ZNF174, ZNF175, ZNF177, ZNF18, ZNF180, ZNF181, ZNF184, ZNF185, ZNF189, ZNF19, ZNF195, ZNF197, ZNF2, ZNF20, ZNF200, ZNF202, ZNF205, ZNF207, ZNF211, ZNF212, ZNF213, ZNF215, ZNF217, ZNF219,
ZNF221, ZNF222, ZNF223, ZNF224, ZNF225, ZNF226, ZNF227, ZNF23, ZNF230, ZNF232, ZNF234, ZNF235, ZNF236, ZNF24, ZNF248, ZNF25, ZNF250, ZNF251, ZNF254, ZNF256, ZNF26, ZNF260, ZNF263, ZNF266, ZNF267,
ZNF268, ZNF274, ZNF275, ZNF276, ZNF277, ZNF280A, ZNF280B, ZNF280C, ZNF280D, ZNF282, ZNF284, ZNF285, ZNF286A, ZNF287, ZNF292, ZNF296, ZNF3, ZNF302, ZNF304, ZNF311, ZNF316, ZNF318, ZNF319, ZNF320, ZNF322,
ZNF324, ZNF324B, ZNF326, ZNF329, ZNF331, ZNF333, ZNF334, ZNF335, ZNF337, ZNF33A, ZNF33B, ZNF34, ZNF341, ZNF343, ZNF345, ZNF35, ZNF350, ZNF354A, ZNF354B, ZNF354C, ZNF358, ZNF362, ZNF365, ZNF367, ZNF382,
ZNF383, ZNF384, ZNF385A, ZNF385B, ZNF385C, ZNF391, ZNF394, ZNF395, ZNF396, ZNF397, ZNF398, ZNF404, ZNF407, ZNF408, ZNF41, ZNF410, ZNF414, ZNF416, ZNF417, ZNF419, ZNF420, ZNF423, ZNF425, ZNF426, ZNF428,
ZNF43, ZNF430, ZNF431, ZNF432, ZNF433, ZNF436, ZNF438, ZNF439, ZNF44, ZNF440, ZNF442, ZNF443, ZNF444, ZNF446, ZNF45, ZNF451, ZNF454, ZNF460, ZNF461, ZNF467, ZNF470, ZNF473, ZNF48, ZNF484, ZNF487,
ZNF490, ZNF491, ZNF493, ZNF497, ZNF500, ZNF501, ZNF506, ZNF507, ZNF510, ZNF511, ZNF511-PRAP1, ZNF512, ZNF513, ZNF514, ZNF516, ZNF517, ZNF518A, ZNF518B, ZNF524, ZNF525, ZNF526, ZNF527, ZNF528, ZNF529, ZNF532,
ZNF536, ZNF540, ZNF541, ZNF546, ZNF547, ZNF550, ZNF552, ZNF554, ZNF555, ZNF556, ZNF557, ZNF558, ZNF559, ZNF560, ZNF561, ZNF562, ZNF563, ZNF564, ZNF565, ZNF566, ZNF567, ZNF568, ZNF569, ZNF57, ZNF570,
ZNF571, ZNF572, ZNF573, ZNF574, ZNF576, ZNF577, ZNF578, ZNF579, ZNF580, ZNF581, ZNF582, ZNF583, ZNF584, ZNF585A, ZNF585B, ZNF586, ZNF587, ZNF587B, ZNF589, ZNF592, ZNF593, ZNF594, ZNF596, ZNF597, ZNF605,
ZNF606, ZNF608, ZNF609, ZNF610, ZNF611, ZNF613, ZNF614, ZNF615, ZNF616, ZNF618, ZNF619, ZNF620, ZNF621, ZNF622, ZNF623, ZNF624, ZNF625, ZNF627, ZNF629, ZNF638, ZNF639, ZNF641, ZNF644, ZNF646, ZNF652,
ZNF653, ZNF654, ZNF655, ZNF66, ZNF665, ZNF667, ZNF668, ZNF669, ZNF670, ZNF670-ZNF695, ZNF671, ZNF672, ZNF674, ZNF675, ZNF680, ZNF687, ZNF688, ZNF689, ZNF691, ZNF692, ZNF695, ZNF696, ZNF697, ZNF699, ZNF7,
ZNF70, ZNF700, ZNF701, ZNF703, ZNF704, ZNF705A, ZNF706, ZNF707, ZNF709, ZNF71, ZNF710, ZNF713, ZNF717, ZNF721, ZNF724, ZNF726, ZNF732, ZNF736, ZNF737, ZNF738, ZNF74, ZNF740, ZNF746, ZNF747, ZNF749,
ZNF75A, ZNF76, ZNF763, ZNF764, ZNF768, ZNF77, ZNF770, ZNF772, ZNF773, ZNF774, ZNF775, ZNF776, ZNF778, ZNF780A, ZNF780B, ZNF782, ZNF784, ZNF785, ZNF786, ZNF787, ZNF788P, ZNF789, ZNF79, ZNF790, ZNF791,
ZNF792, ZNF799, ZNF8, ZNF800, ZNF805, ZNF808, ZNF814, ZNF821, ZNF823, ZNF829, ZNF83, ZNF830, ZNF831, ZNF836, ZNF837, ZNF839, ZNF84, ZNF841, ZNF843, ZNF846, ZNF85, ZNF850, ZNF852, ZNF862, ZNF865,
ZNF875, ZNF879, ZNF880, ZNF888, ZNF91, ZNF93, ZNFX1, ZNHIT1, ZNHIT2, ZNHIT6, ZNRD2, ZNRF1, ZNRF2, ZNRF3, ZNRF4, ZP2, ZP4, ZPBP, ZPBP2, ZPLD1, ZPR1, ZRANB3, ZRSR2, ZSCAN1, ZSCAN12,
ZSCAN16, ZSCAN18, ZSCAN20, ZSCAN21, ZSCAN22, ZSCAN23, ZSCAN25, ZSCAN26, ZSCAN30, ZSCAN31, ZSCAN32, ZSCAN5A, ZSCAN9, ZSWIM1, ZSWIM2, ZSWIM3, ZSWIM4, ZSWIM6, ZSWIM7, ZSWIM8, ZSWIM9, ZUP1, ZW10, ZWILCH, ZWINT,
ZXDC, ZYX, ZZEF1, ZZZ3
